Organism: Homo sapiens
Source: Enrichr library BioPlex 2017
Set type: proteins that physically interact with the named protein or belong to its complex
Resource: http://bioplex.hms.harvard.edu/

Genes (41):
ALX3, SPINK2, ANTXR2, RAN, BLOC1S1, CLEC12A, TTC29, TRAF7, ATP6V0D1, ABI1, TNIP1, CDK5RAP2, COLEC12, PSMC5, DUSP22, EXOC4, FADS3, ATG16L1, VPS52, BORCS7, CLEC11A, CYFIP1, WASHC3, PCNT, MSR1,
AGGF1, AP2S1, ATG5, BLOC1S2, EXOC1, PLEKHG6, ARRDC3, SNAPIN, NCKAP1, FBXO28, CYFIP2, GPM6A, PAWR, BORCS5, ABI2, SCARA3

Gene list: IKBIP
